Organism: Caenorhabditis elegans
Source: WormBase phenotype annotations

Genes whose perturbation gives this phenotype (17):
- cye-1 (G1/S-specific cyclin-E): (RNAi) WBPaper00005599
- cyp-31A2 (CYtochrome P450 family): (RNAi) WBPaper00005599
- dli-1 (Dynein light intermediate chain): (RNAi) WBPaper00005599
- hel-1 (Spliceosome RNA helicase DDX39B homolog): (RNAi) WBPaper00005599
- hmp-2 (Armadillo/beta-catenin-like repeat protein;Beta-catenin-like protein hmp-2): (RNAi) WBPaper00005599
- ify-1 (Securin-like protein): (RNAi) WBPaper00005599
- lig-1 (DNA ligase 1): (RNAi) WBPaper00005599
- mbk-2 (Dual specificity tyrosine-phosphorylation-regulated kinase mbk-2): (RNAi) WBPaper00005599
- mex-6 (Zinc finger protein mex-6): (RNAi) WBPaper00005599
- npp-1 (Nucleoporin Nup54 alpha-helical domain-containing protein): (RNAi) WBPaper00005599
- puf-3 (PUM-HD domain-containing protein): (RNAi) WBPaper00005599
- pygl-1 (Alpha-1,4 glucan phosphorylase): (RNAi) WBPaper00005599
- ran-3 (Regulator of chromosome condensation): (RNAi) WBPaper00005599
- rfc-3 (Replication factor C subunit 3): (RNAi) WBPaper00005599
- rfc-4 (Replication factor C subunit 4): (RNAi) WBPaper00005599
- rnr-2 (Ribonucleoside-diphosphate reductase small chain): (RNAi) WBPaper00005599
- zyg-11 (Early embryogenesis protein zyg-11): (RNAi) WBPaper00005599

Phenotype: EMS anterior extension fails early emb
The EMS blastomere fails to extend anteriorly and make extensive contact (hug) with the ABa blastomere.
Identifier: WBPhenotype:0001127
Parent terms: is a cell position defective early emb
